corpus contraction defect
Caenorhabditis elegans, WormBase phenotype annotations

Any defect in the muscle contractions of the extended anterior region of the pharynx lying just anterior to the isthmus and terminal bulb (Wormatlas).

Identifier: WBPhenotype:0000327
Parent terms: is a pharyngeal contraction defective
Child terms with annotated genes: procorpus contraction defective (1)

Genes whose perturbation gives this phenotype (1):
- vav-1 (Protein vav;Protein vav-1): (allele) WBPaper00026850

Further genes annotated to more specific terms (1):
- inx-6 (Innexin-6)
